Organism: Homo sapiens
Source: Rat Genome Database disease ontology annotations
Evidence codes: ISO sequence orthology

Genes annotated directly (1):
- HOXA1 (homeobox A1): ISO from OMIA PMID:26035869

Disease: Microtia-Anotia
Identifier: DOID:9003270
Parent terms: is a Congenital Microtia
